Gene list: regulation of postsynaptic density assembly
Species: Homo sapiens
Database: Harmonizome dataset SynGO Synaptic Gene Annotations
Set type: biological term
Association: gene-biological terms associations from curated gene annotations
Measurement: association by literature curation

Genes (20):
- CASKIN1 (CASK interacting protein 1)
- CBLN1 (cerebellin 1 precursor)
- CRIPT (CXXC repeat containing interactor of PDZ3 domain)
- FGFR1 (fibroblast growth factor receptor 1)
- GRID2 (glutamate ionotropic receptor delta type subunit 2)
- IL1RAP (interleukin 1 receptor accessory protein)
- LATS1 (large tumor suppressor kinase 1)
- LRFN1 (leucine rich repeat and fibronectin type III domain containing 1)
- LRFN4 (leucine rich repeat and fibronectin type III domain containing 4)
- LRRC4B (leucine rich repeat containing 4B)
- LRRTM1 (leucine rich repeat transmembrane neuronal 1)
- LRRTM2 (leucine rich repeat transmembrane neuronal 2)
- NLGN1 (neuroligin 1)
- NRXN1 (neurexin 1)
- PRICKLE1 (prickle planar cell polarity protein 1)
- PRICKLE2 (prickle planar cell polarity protein 2)
- PTK2B (protein tyrosine kinase 2 beta)
- PTPRD (protein tyrosine phosphatase receptor type D)
- PTPRS (protein tyrosine phosphatase receptor type S)
- SIPA1L1 (signal induced proliferation associated 1 like 1)
